Ly6c Hi And Lo Recruited Macrophages 2 Seidman Et Al. 2020
Homo sapiens, Enrichr library MAGNET 2023

Set type: genes differentially expressed in disease samples or models against controls
Resource: https://magnet-winterlab.herokuapp.com/

Genes (791):
SBK1, CHML, FRY, TMEM176A, ALCAM, SIK1, NR4A2, SEMA6A, GYPC, PLEKHA6, UBE2E2, PHLDA1, RASGRP4, CLEC5A, SEMA7A, GRK5, ITGA6, GCNT2, MMP25, RAB27A, SLK, ANKRD37, DPT, SLC16A3, SRGAP3,
KCNE3, ST8SIA1, RGS18, MICAL1, NFATC2, TCEA3, FAM124A, TUBA1A, SPON1, WNT2, NUDT7, CDR2L, ITGAE, NR2F2, NKG7, PLP2, ACOT11, RHOF, KLRD1, ARL5C, ATP2A3, CD93, ALDH1A1, RAI14, RAMP2,
SGMS2, LMTK2, CNR2, BRI3BP, TIAM1, NXPE4, LAMC3, SDC1, TGFBR3, STK26, TRIM7, CD6, CP, ACER2, MCF2L, GJA1, SPATA13, MET, AGPAT4, STAT4, RGS14, SUSD3, ADGRL4, RBM38, RPS6KA2,
ENO2, ADAMTSL2, NTN4, TCTN1, SAA3P, F10, ALOX5AP, IGFBP7, SMOC2, MYCT1, IL18RAP, PLAUR, FAM174B, MAP3K9, THY1, FAM20A, PHLDB2, UGT1A9, ADGRG1, ELK3, SELP, RGN, ZFYVE28, PCYOX1L, TREM1,
SMPDL3B, ACSS1, SEMA4D, OAF, LURAP1L, LDLRAD3, C1QTNF6, CD3D, FLNB, NR4A3, LSP1, SERPING1, CD300LG, PTPN4, SVIP, GPR132, GSTM1, LYL1, PLA2G2D, HTRA3, ITGAD, FCRL5, CASS4, SLC2A6, PRKD3,
IFITM1, STAT5A, SGMS1, P2RY2, VDR, ANXA2, FAM107B, PLSCR1, TLE3, ANTXR2, AMOTL2, SLC22A4, OSM, CYP26B1, ITGA1, GRAMD4, EMCN, ICOSLG, PRKAG2, FERMT2, PPM1J, SPNS3, CYTIP, NPDC1, RALGDS,
L1CAM, DSG2, MFGE8, LRATD2, SPP1, PPP1R16B, COL14A1, NOS3, NEDD4, MAP4K4, DCN, PRKCG, JAM2, BARD1, AP1S3, SLC1A5, FGD5, CLEC4E, TES, GPR68, TRIM16, COL1A1, CD3G, KCTD14, STXBP6,
NDRG1, PTGR1, CCN1, NR4A1, CD7, SPARC, DHCR24, ADCY6, PAX5, KCND1, ESAM, PDLIM7, CPXM1, LYVE1, RGS12, OIT3, TM4SF1, CDC42EP1, SLC25A23, IP6K3, CYGB, SPIB, SLC66A3, SPINT2, ENO3,
FSTL1, TMEM119, GALNT15, NOSTRIN, LAT, DPP4, IL1R1, ITGB3, GRAP2, GAPT, ALOX15, DGKG, S100A4, TNFRSF4, RNASE4, NRN1, CX3CL1, AVPI1, GPIHBP1, CD19, SLC26A10P, IL7R, ADGRG3, ABLIM1, SLC9A7,
OSBPL3, PTPRS, CYP39A1, SOX18, ARHGAP24, CXCR5, EDNRB, SORBS2, HR, LRRC32, TNFRSF18, IL2RB, S1PR5, LAX1, ADD3, NHSL2, HIP1R, NID1, FOXRED2, CNN3, SMIM3, PELI2, ASPNAT, UPP1, NECTIN1,
TBC1D10C, FSCN1, CLEC4D, FMO1, RNF217, FLT1, CNN2, CYP4B1, NAPSA, KCNN4, PRKAB2, STN1, AMOT, RUNX3, COX6B2, PCBP3, CD5, F13A1, HDAC7, CACNB3, CADM3, CD244, CARD10, COL4A1, SPN,
F8, HSPG2, SLAMF7, F11R, STBD1, ATP8B4, ALOX5, GFOD1, SLC13A3, CTSK, CD69, MALT1, ACKR5, TPPP3, BTLA, CCL22, ST8SIA4, TEC, TSPAN7, PKP3, TMSB10, CISH, TBC1D8, UCK2, CASKIN2,
NIBAN2, ADGRF5, FCGR2B, CASTOR1, TPM4, ATP1A3, BCAR1, OCSTAMP, GATA4, MCUB, TSPO, CSGALNACT2, SCARA3, TNFSF9, NEURL1B, HAAO, FXYD1, TSPAN5, F9, KCNA3, DDR1, ENPP6, GK, CD79A, MASP1,
S100A10, SLC16A1, S1PR1, TNFRSF13C, SLC6A12, TSPAN2, NCKAP1, PLEKHA5, RAB11FIP4, PLEKHG1, MAP4K1, MCAM, VASH1, RHOJ, AHR, DGKH, SATB1, S100A16, DGAT2, SAMSN1, FITM1, LPAR3, SLC16A2, IL1R2, RARG,
CD101, EFEMP1, SPINT1, LYST, TIMP3, BCL11A, FFAR4, TEK, ARSI, NFIB, CTSW, TRERF1, GJA4, TINAGL1, MYO5A, IL4I1, CACNA1D, RAB36, IL27RA, NPAS4, ECSCR, ADAM23, PTCHD1, ALDH1A2, SYNE3,
RETREG1, SORT1, RASIP1, CD200, GLIPR2, LAD1, TMEM38B, CRIP1, CCR1, ST8SIA6, LHFPL2, KRT80, CAV2, CAVIN2, CCDC88C, PRRT2, ACAP1, NPR2, FAM171A1, GIMAP6, ST14, P2RY1, GCNT1, CCL5, PTPRCAP,
ENTREP3, EPS8L2, UGT1A10, CARNS1, FMNL1, ANXA1, SEMA3F, ITGAM, GPR162, TLR5, TPCN1, BCAR3, ZAP70, TLCD2, IKZF3, CTSE, DPEP2, ARSB, KDR, NR1H4, CD8B, INHBB, CARD6, SOD3, PTPN7,
HSD11B1, COL3A1, SNTB1, TBC1D4, TMEM98, TMEM154, MOB3B, ACOT7, CCDC69, ZNF296, RELT, PRELP, SORL1, LAMB1, LGALS1, BLK, OLR1, HVCN1, PODXL, CCDC80, EML2, LTB, MS4A1, CDH1, ARID5A,
TCF7, BMP6, LRBA, SLC30A4, LAMC1, MREG, MCEMP1, IL21R, ITGB7, BMX, BST1, PSTPIP1, TESPA1, ANKRD13B, CXCR4, PXDN, CCL17, FGFR2, PI16, NIPSNAP1, TUSC1, IMPA2, RIPOR2, ARHGEF10L, PAM,
B3GNT8, LIFR, CCND2, LMO1, PDCD1LG2, UGT1A5, SYT11, TNIP3, SERPINA7, ARHGAP45, KRT18, GSN, MEGF9, MYCL, CDC42EP3, DUSP5, HPSE, APOC2, TBC1D2, IGF1R, PRG4, MYLK, PLA2G4F, GDA, C1QTNF1,
COL15A1, FBLN2, SHANK3, PARVA, PBXIP1, RND3, VIM, C3, PLEC, ADAM15, SACK1F, FAS, CD24, ATP1B1, MCTP1, ADGRA2, LTBP4, DAB2IP, CYYR1, PTGFRN, DPEP3, PAPSS2, NTNG2, MS4A4A, IL31RA,
NARF, ADORA2B, HDC, ARHGEF40, NCCRP1, LRRK2, LGI4, E2F2, TRAF1, GZMK, TAGAP, MMRN2, LTB4R, MBNL3, UGT1A1, CORO1A, AHNAK, P2RY10, CYP2S1, ACKR1, MGLL, JAG1, HSH2D, PRDX6, PDLIM1,
PTGIR, SLC22A15, CCN2, ATP8B2, SIGIRR, TJP1, GPR171, F7, CTDSPL, PRKAR2B, EMP1, PLXND1, ATP2B4, VCL, ANG, PTAFR, PTPRB, CHST3, GIMAP4, ARHGAP26, SOX4, ATRNL1, GPC1, CAPN2, OPN3,
SAXO6, PXYLP1, QPCT, S1PR4, CDH13, PTPRF, FAM151A, MBP, CTNND2, LAMA4, COL4A2, FOXP4, RBPJ, ABCA7, KLF4, ADAM19, SPECC1, CELSR3, LY6D, LILRA6, TSPYL3, PADI2, TNFRSF13B, S100A11, LUM,
PLXNC1, NPR1, GSTM2, IL12B, IRF4, CIITA, HEPACAM2, MAP3K6, CD8A, SERPINB10, CLEC4G, ZC3H12D, TIGIT, ADAMTSL4, CCR6, IL12RB2, RAMP1, COL6A1, GJB2, CCR7, NAV1, LCN2, ZBTB16, FCMR, COL6A2,
COL1A2, HIVEP3, RNF186, CCND3, FGFR3, CERCAM, EMB, CBFA2T3, PTPRO, LY75, F2R, RASAL3, TAMALIN, EHD3, CEACAM1, NFE2, GALNS, BTNL9, LRRC8B, NLRC3, CYFIP2, RAP2A, HOPX, ITGA4, CHST7,
PGLYRP1, OLFM1, VEGFA, STEAP4, TJP2, FCRLB, CDKN2D, THBS1, MAPKAPK3, ISLR, TIAM2, GIMAP8, KRT7, RNF144A, EPCAM, GAS7, S100A6, AQP1, VANGL2, SOCS3, CCR2, EPHA2, PPIC, CHDH, ASS1,
MPZL3, GPR183, NUDT17, ACE, TPM1, VEGFC, POU2AF1, FN1, MAP3K15, RARA, BMP2, LSR, DLL4, ZC3H12C, ZBTB32, ZFYVE9, TNFSF14, ABCA6, C1GALT1, RAMP3, SESN3, GCK, JARID2, KBTBD11, GALE,
PHLDB1, USHBP1, ZBTB46, FXYD5, CARMIL2, CLDN5, LIMS2, PTGS2, ADORA2A, SLCO3A1, EPHB4, RASGRP3, CD3E, ANGPTL2, ARHGEF15, RTN4RL1, XYLT1, CLEC14A, MFSD6, GSTT1, ROBO4, E2F8, CLU, NUP210, FFAR2,
ITPR1, NAAA, KIT, FABP4, COL6A3, PEAR1, AGAP2, SERPINH1, GIMAP3P, NGF, CLDN1, FLT4, RUNX2, TNFRSF9, TNFSF8, ANKRD28, SERPINB8, LAT2, B4GALNT1, PIK3C2B, MB21D2, NET1, PADI4, TIMP1, LCK,
PBX1, MYO1B, EPS8, FLT3, SLC7A11, NRP2, DEF6, CX3CR1, TIE1, MBOAT1, GDPD3, LDHB, GNG10, NXN, IFNLR1, JAML, SULF2, HAVCR2, GPR141, NFIL3, CD2, ADAMTS1, ADAM11, CST7, CXXC5,
BCR, KYNU, CLEC10A, KMO, CAMKK2, ADGRG5, WWC1, ACTA2, IPCEF1, ATP10A, SMIM5, RELN, SEMA4A, MEF2C, GPR18, PROZ
